Organism: Macaca mulatta
Source: Gene Ontology annotations
Aspect: biological process
Evidence codes: IEA electronic annotation

Genes annotated directly (1):
- SERPINE1 (serpin family E member 1): involved in, IEA

GO term: positive regulation of leukotriene production involved in inflammatory response
Any process that increases the rate, frequency or extent of the synthesis or release of any leukotriene following a stimulus as part of an inflammatory response.
Identifier: GO:0035491
Parent terms: is a regulation of leukotriene production involved in inflammatory response; is a positive regulation of inflammatory response; is a positive regulation of multicellular organismal process
Regulates: positively regulates leukotriene production involved in inflammatory response
